Organism: Saccharomyces cerevisiae S288C
Source: Saccharomyces Genome Database phenotype annotations

Genes whose perturbation gives this phenotype (12):
- CCR4 (CCR4-NOT core exoribonuclease subunit CCR4): null, classical genetics PMID:12395202
- CDC73 (Cdc73p): null, classical genetics PMID:12395202
- CTR9 (Ctr9p): null, classical genetics PMID:12395202
- CYK3 (Cyk3p): null, large-scale survey PMID:10407277
- EDE1 (Ede1p): null, large-scale survey PMID:10407277
- HPR1 (Hpr1p): null, classical genetics PMID:12395202
- MCD4 (mannose-ethanolamine phosphotransferase MCD4): reduction of function, classical genetics PMID:10514566
- PAF1 (Paf1p): null, classical genetics PMID:12395202
- QDR3 (Qdr3p): null, large-scale survey PMID:10407277
- RPB9 (DNA-directed RNA polymerase II core subunit RPB9): null, classical genetics PMID:12395202
- RTF1 (RNA polymerase-associated protein): null, classical genetics PMID:12395202
- SRB5 (Srb5p): null, classical genetics PMID:12395202

Phenotype: resistance to chemicals: decreased (magnesium dichloride)
Parent terms: is a resistance to chemicals: decreased
